# nucleoside triphosphate diphosphatase activity

Organism: Aspergillus nidulans FGSC A4
Source: Gene Ontology annotations
Aspect: molecular function
Evidence codes: IBA biological aspect of ancestor; IEA electronic annotation

Catalysis of the reaction: a nucleoside triphosphate + H2O = a nucleotide + H+ + diphosphate.

Genes annotated directly (4):
- AN8861: enables, IEA
- ANIA_00897 (nucleotide diphosphatase): enables, IBA; IEA
- ANIA_03964 (non-canonical purine NTP pyrophosphatase): enables, IEA
- ANIA_07550 (alkaline phosphatase family protein): enables, IBA

Further genes annotated to more specific terms (2):
- ANIA_00271 (bifunctional dITP/dUTP diphosphatase)
- ANIA_01202 (protein ndxA)

Identifier: GO:0047429
Synonyms: nucleoside-triphosphate diphosphatase activity; nucleoside-triphosphate diphosphohydrolase activity; nucleoside-triphosphate pyrophosphatase activity
Parent terms: is a pyrophosphatase activity
Child terms with annotated genes: dUTP diphosphatase activity (1); 8-oxo-7,8-dihydroguanosine triphosphate pyrophosphatase activity (1); 8-oxo-7,8-dihydrodeoxyguanosine triphosphate pyrophosphatase activity (1); dITP diphosphatase activity (2); ITP diphosphatase activity (2); XTP diphosphatase activity (2)
